Organism: Homo sapiens
Source: Enrichr library DepMap WG CRISPR Screens Broad CellLines 2019
Set type: genes whose CRISPR knockout reduces the fitness of a cancer cell line
Resource: https://depmap.org/

Genes (330):
TSSK3, LTBP3, DDI2, E2F1, GADD45GIP1, DHRS4, SDF2L1, TRMT10C, SOX10, MRPS30, SET, GLRX3, CRAMP1, UCN, ZPBP2, VPS72, RRAGA, FCGR1BP, EAPP, NDUFB7, UQCC2, MRPS18C, CLPB, NFYA, VPS45,
ASF1B, CEP68, CD8B, RB1CC1, MRPL23, COQ7, CCDC77, YME1L1, UBE4B, MINDY1, TNPO1, STAMBP, DPH5, ABHD17A, NEMF, CEP135, OTX1, DPM1, TM7SF2, CCNC, TEFM, KPNA6, TAF4, TAF3, NPIPB6,
SLC22A17, RBM18, MAD2L1BP, ADAM11, ALG12, ZBTB12, TP53I13, SOX15, MTF1, KMT2D, VPS4A, KHDRBS1, MAPK1, ODR4, PTAR1, CA7, VPS54, TAF13, RFX5, RPP25L, CKAP2, ALG8, TAF6L, ACSL3, GPR61,
NAA40, POC1A, UBE2S, ITGB1, TRIT1, CAND1, GUCA2A, CACNA1G, GALNT16, H2AC18, CARM1, GEMIN2, ARMC5, PFDN4, SYT15, PAGR1, TSHB, DPH2, SPICE1, COA5, DERL2, TERT, GON4L, YAP1, RBM4,
GAB2, PDZK1IP1, TAF1A, ACTL7A, KCNIP3, DCAF6, PABIR1, DHX29, CDK13, TTC33, PCM1, TWF1, LARP1, CLCC1, LIN54, CD5, SCAF4, FIBP, WRAP53, POLE3, YIPF5, CTDSPL2, DPY30, ZNF335, BRAT1,
COX18, EHMT2, RNASEH2A, PYURF, POLE4, AFF3, BRPF1, CCP110, GPHRA, PEX14, TADA2B, CCDC78, MALSU1, ATP5PO, IGSF3, CEBPB, AKIRIN1, RFK, TSC22D2, XPOT, KRT17, CHTF18, NME6, NGLY1, DDX28,
PEX6, PRPF39, HAX1, DOLPP1, HK2, NSUN4, ACTG1, RPUSD3, TMEM167A, MEX3A, TJP3, RAB1B, CRYBA4, SREBF1, ARID2, ESCO2, CYB5R4, GATAD2A, OST4, MTMR4, NISCH, TTC24, SGPP1, PPME1, ADAT3,
MS4A8, SAMD4A, TIGD1, ARPC2, ZZZ3, ARHGEF7, ADNP, SPTSSA, CEPT1, CTSW, ZNF622, RAD54L, DLST, DCPS, CBX7, TRIM49C, LIMD2, TRMT61A, CEP55, DROSHA, PUM1, BSCL2, MRPS2, GOLGA6L10, PBRM1,
RPUSD4, CAMLG, GOLGA6L6, STK40, CNIH2, TAF11, GATC, WBP1L, SNRPB2, HAO2, OXA1L, FITM2, CYB561D2, TTLL11, RBFA, XYLT2, XPA, DPM3, EFR3A, MRPL48, FLII, CCDC51, MCM10, SPRING1, RNF31,
IER3IP1, PSAT1, PTP4A2, FANCF, TXNDC17, CABP4, SUCO, CIT, TAF12, TMEM127, OR2A1, MIIP, DDA1, PRAC1, SNAP29, YPEL1, KDSR, KXD1, HTRA2, ZNF593, POLR1G, TBC1D29P, ALG9, APLNR, BIN1,
RFC1, CCS, ANKRD66, TPM4, H2BC21, ZDHHC22, MTERF3, OXSM, DAXX, RADIL, PNRC2, ESPN, SIVA1, EGFR, HNRNPUL2, WWTR1, FAM124A, SIPA1, SLC25A28, H2BC18, COG7, MRPL46, ATP5PF, CPAP, KCTD10,
MRPL37, ATP5MG, LRRC32, YPEL3, HNRNPF, ATP5PB, SLC26A10P, KEAP1, COQ5, ARMC6, EMC6, TRIP12, SPAG5, SERINC4, SHC1, RAB18, SAP130, RBX1, LRRC8E, VPS52, ADAR, WDR83, MAP3K11, FSAF1, SCPEP1,
RMI2, UQCR10, UVRAG, STRA13, TIPARP, TAPT1, IMPDH1, ZC3H3, FDX2, PIGS, DPH1, COPS9, TULP1, GTF2I, UCHL5, RELA, ME2, IRS2, PTDSS1, PAXIP1, RNH1, TADA1, SLC2A1, LARP4, CYB5B,
LIG3, ZC3H4, CNP, WHAMM, TVP23C

Gene set: PECAPJ41CLONED2
